Phenotype: Pleural effusion
Species: Homo sapiens
Database: Human Phenotype Ontology gene annotations
Description: The presence of an excessive amount of fluid in the pleural cavity.
Identifier: HP:0002202
Synonyms: Fluid around lungs
Parent terms: is a Edema; is a Abnormal pleura morphology
Child terms with annotated genes: Chylothorax (17); Pleural empyema (2)

Genes with this phenotype in their diseases (86):
- PRSS2 (serine protease 2): hereditary chronic pancreatitis (OMIM:167800)
- CCR1 (C-C motif chemokine receptor 1): Behçet disease (ORPHA:117, occasional)
- GAA (alpha glucosidase): glycogen storage disease II (OMIM:232300, 1/1)
- LZTR1 (leucine zipper like post translational regulator 1): Noonan syndrome 10 (OMIM:616564, 1/5)
- HLA-B (major histocompatibility complex, class I, B): Behçet disease (ORPHA:117, occasional)
- MYD88 (MYD88 innate immune signal transduction adaptor): Waldenström macroglobulinemia (ORPHA:33226, occasional)
- IL23R (interleukin 23 receptor): Behçet disease (ORPHA:117, occasional)
- CYBB (cytochrome b-245 beta chain): granulomatous disease, chronic, X-linked (OMIM:306400, 1/1)
- USP18 (ubiquitin specific peptidase 18): pseudo-TORCH syndrome 2 (OMIM:617397, 1/5)
- HELLPAR (HELLP associated long non-coding RNA): HELLP syndrome (ORPHA:244242, occasional)
- SOX18 (SRY-box transcription factor 18): Hypotrichosis-lymphedema-telangiectasia-renal defect syndrome (ORPHA:69735, occasional)
- EIF2AK4 (eukaryotic translation initiation factor 2 alpha kinase 4): Pulmonary capillary hemangiomatosis (ORPHA:199241, occasional)
- CFI (complement factor I): HELLP syndrome (ORPHA:244242, occasional)
- SEMA4D (semaphorin 4D): Primary sclerosing cholangitis (ORPHA:171, occasional)
- ACTN4 (actinin alpha 4): focal segmental glomerulosclerosis 1 (OMIM:603278, 1/1)
- CTRC (chymotrypsin C): hereditary chronic pancreatitis (OMIM:167800)
- PLD4 (phospholipase D family member 4): Systemic Lupus Erythematosus 18 (OMIM:621369, 2/3)
- MST1 (macrophage stimulating 1): Primary sclerosing cholangitis (ORPHA:171, occasional)
- PRSS1 (serine protease 1): hereditary chronic pancreatitis (OMIM:167800)
- LACC1 (laccase domain multifunctional purine nucleosidase 1): Systemic-onset juvenile idiopathic arthritis (ORPHA:85414, occasional)
- TNF (tumor necrosis factor): immunodeficiency 127 (OMIM:620977, 1/2)
- IL10 (interleukin 10): Behçet disease (ORPHA:117, occasional)
- RIT1 (Ras like without CAAX 1): Noonan syndrome 8 (OMIM:615355, 1/5)
- SAT1 (spermidine/spermine N1-acetyltransferase 1): Pediatric systemic lupus erythematosus (ORPHA:93552, frequent)
- IGH (immunoglobulin heavy locus): Follicular lymphoma (ORPHA:545, occasional)
- HLA-DRB1 (major histocompatibility complex, class II, DR beta 1): Systemic-onset juvenile idiopathic arthritis (ORPHA:85414, occasional); Follicular lymphoma (ORPHA:545, occasional); Sarcoidosis (ORPHA:797, frequent); 1 more
- GPR35 (G protein-coupled receptor 35): Primary sclerosing cholangitis (ORPHA:171, occasional)
- DEF6 (DEF6 guanine nucleotide exchange factor): immunodeficiency 87 and autoimmunity (OMIM:619573, 1/3)
- ZNFX1 (zinc finger NFX1-type containing 1): immunodeficiency 91 and hyperinflammation (OMIM:619644, 1/4)
- NR1H4 (nuclear receptor subfamily 1 group H member 4): cholestasis, progressive familial intrahepatic, 5 (OMIM:617049, 1/4)
- SPINK1 (serine peptidase inhibitor Kazal type 1): hereditary chronic pancreatitis (OMIM:167800)
- HFE (homeostatic iron regulator): hemochromatosis type 1 (OMIM:235200)
- TCF4 (transcription factor 4): Primary sclerosing cholangitis (ORPHA:171, occasional)
- ITK (IL2 inducible T cell kinase): lymphoproliferative syndrome 1 (OMIM:613011, 2/2)
- MEFV (MEFV innate immunity regulator, pyrin): autosomal recessive familial Mediterranean fever (OMIM:249100); Behçet disease (ORPHA:117, occasional)
- CCBE1 (collagen and calcium binding EGF domains 1): Hennekam lymphangiectasia-lymphedema syndrome 1 (OMIM:235510)
- UBAC2 (UBA domain containing 2): Behçet disease (ORPHA:117, occasional)
- IL12A (interleukin 12A): Behçet disease (ORPHA:117, occasional)
- FSHR (follicle stimulating hormone receptor): Ovarian hyperstimulation syndrome (ORPHA:64739, frequent)
- HLA-DPB1 (major histocompatibility complex, class II, DP beta 1): Granulomatosis with polyangiitis (ORPHA:900, occasional)
- NEXN (nexilin F-actin binding protein): autosomal recessive dilated cardiomyopathy 2M (OMIM:621261, 1/2)
- PIEZO1 (piezo type mechanosensitive ion channel component 1 (Er blood group)): lymphatic malformation 6 (OMIM:616843, 1/10)
- IRAK1 (interleukin 1 receptor associated kinase 1): Pediatric systemic lupus erythematosus (ORPHA:93552, frequent)
- ERAP1 (endoplasmic reticulum aminopeptidase 1): Behçet disease (ORPHA:117, occasional)
- BCL6 (BCL6 transcription repressor): Follicular lymphoma (ORPHA:545, occasional)
- IFNGR1 (interferon gamma receptor 1): Behçet disease (ORPHA:117, occasional)
- MTO1 (mitochondrial tRNA translation optimization 1): mitochondrial hypertrophic cardiomyopathy with lactic acidosis due to MTO1 deficiency (OMIM:614702, 1/3)
- CD46 (CD46 molecule): HELLP syndrome (ORPHA:244242, occasional)
- CYBC1 (cytochrome b-245 chaperone 1): granulomatous disease, chronic, autosomal recessive, 5 (OMIM:618935, 1/1)
- BTNL2 (butyrophilin like 2): sarcoidosis, susceptibility to, 2 (OMIM:612387, very rare); Sarcoidosis (ORPHA:797, frequent)
- BAP1 (BRCA1 associated deubiquitinase 1): Pleural mesothelioma (ORPHA:50251, very frequent)
- CFH (complement factor H): HELLP syndrome (ORPHA:244242, occasional)
- C4A (complement C4A (Chido/Rodgers blood group)): Behçet disease (ORPHA:117, occasional)
- CFTR (CF transmembrane conductance regulator): hereditary chronic pancreatitis (OMIM:167800)
- CTLA4 (cytotoxic T-lymphocyte associated protein 4): Granulomatosis with polyangiitis (ORPHA:900, occasional)
- STAT4 (signal transducer and activator of transcription 4): Pediatric systemic lupus erythematosus (ORPHA:93552, frequent); Behçet disease (ORPHA:117, occasional)
- SCN4A (sodium voltage-gated channel alpha subunit 4): congenital myopathy 22B (OMIM:620369, 2/10)
- LYST (lysosomal trafficking regulator): Chédiak-Higashi syndrome (ORPHA:167, occasional)
- FAS (Fas cell surface death receptor): Behçet disease (ORPHA:117, occasional)
- HLA-DPA1 (major histocompatibility complex, class II, DP alpha 1): Granulomatosis with polyangiitis (ORPHA:900, occasional)
- SPP1 (secreted phosphoprotein 1): Pediatric systemic lupus erythematosus (ORPHA:93552, frequent)
- KLRC4 (killer cell lectin like receptor C4): Behçet disease (ORPHA:117, occasional)
- PTPN22 (protein tyrosine phosphatase non-receptor type 22): Granulomatosis with polyangiitis (ORPHA:900, occasional)
- TLR4 (toll like receptor 4): Behçet disease (ORPHA:117, occasional)
- BMP2 (bone morphogenetic protein 2): hemochromatosis type 1 (OMIM:235200)
- VPS51 (VPS51 subunit of GARP complex): pontocerebellar hypoplasia, type 13 (OMIM:618606, 1/1)
- PRTN3 (proteinase 3): Granulomatosis with polyangiitis (ORPHA:900, occasional)
- AGR2 (anterior gradient 2, protein disulphide isomerase family member): respiratory infections, recurrent, and failure to thrive with or without diarrhea (OMIM:620233, 1/13)
- IL6 (interleukin 6): Systemic-onset juvenile idiopathic arthritis (ORPHA:85414, occasional)
- DST (dystonin): lethal congenital contracture syndrome 12 (OMIM:621511, 1/3)
- TAPT1 (transmembrane anterior posterior transformation 1): complex lethal osteochondrodysplasia (OMIM:616897)
- IFIH1 (interferon induced with helicase C domain 1): Singleton-Merten syndrome 1 (OMIM:182250, 3/11)
- BLTP1 (bridge-like lipid transfer protein family member 1): Alkuraya-Kucinskas syndrome (OMIM:617822, 1/1)
- BCL2 (BCL2 apoptosis regulator): Follicular lymphoma (ORPHA:545, occasional)
- MIF (macrophage migration inhibitory factor): Systemic-onset juvenile idiopathic arthritis (ORPHA:85414, occasional)
- CCND1 (cyclin D1): Multiple myeloma (ORPHA:29073, very rare)
- PRKAG2 (protein kinase AMP-activated non-catalytic subunit gamma 2): lethal congenital glycogen storage disease of heart (OMIM:261740, 2/5)
- CAV1 (caveolin 1): partial lipodystrophy, congenital cataracts, and neurodegeneration syndrome (OMIM:606721, 1/2)
- PLVAP (plasmalemma vesicle associated protein): diarrhea 10, protein-losing enteropathy type (OMIM:618183, 1/1)
- KIF11 (kinesin family member 11): Microcephaly-chorioretinopathy-lymphedema syndrome (ORPHA:2526, occasional)
- CALCRL (calcitonin receptor like receptor): lymphatic malformation 8 (OMIM:618773)
- FOXF1 (forkhead box F1): alveolar capillary dysplasia with misalignment of pulmonary veins (OMIM:265380, 1/37)
- SCARB2 (scavenger receptor class B member 2): action myoclonus-renal failure syndrome (OMIM:254900, 1/2)
- IL12A-AS1 (IL12A antisense RNA 1): Behçet disease (ORPHA:117, occasional)
- EPHB4 (EPH receptor B4): lymphatic malformation 7 (OMIM:617300, 6/9); Meige disease (ORPHA:90186, occasional)
- DNASE1L3 (deoxyribonuclease 1L3): Hypocomplementemic urticarial vasculitis (ORPHA:36412, occasional)

Genes in whose patients this phenotype was looked for and not seen (1):
- GINS3 (GINS complex subunit 3): Meier-Gorlin syndrome 9 (OMIM:621512, 0/1)

Further genes annotated to more specific terms (13):
ACTA1, FAT4, PTPN11, TSC2, STAT3, MAP2K1, CBL, ALG14, SEC61A1, BRAF, TSC1, ADAMTS3, FOXC2
